Congenital Structural Myopathy
Homo sapiens, DisGeNET, all sources

UMLS: C0752282
Class: Disease or Syndrome

Score 0.3 or more (13):
MTM1 DNM2 BIN1 RYR1 MTMR14 ACTA1 MYH7 STIM1 TPM2 TPM3 SELENON ORAI1 CCDC78

Score below 0.1, mostly text-mined (5):
- MTMR2 (myotubularin related protein 2)
- AMPH (amphiphysin)
- DES (desmin)
- VIM (vimentin)
- MTMR12 (myotubularin related protein 12)
